Organism: Homo sapiens
Source: ChEA3, ARCHS4 co-expression library
Content: the 300 genes whose expression follows the factor's most closely across public RNA-seq samples

Co-expressed genes (300):
CA5A, TSLIG3C, FAM221A, ZBTB8B, ZNF793, ZNF556, SLC35E3, RPS6KA5, MPV17L, TLCD2, ZNF713, ZNF774, C5AR2, ZBTB8A, ZNF506, AP4S1, MORN3, TCF23, ZNF554, HCAR1, NMNAT1, TRIM72, ZNF891, NPFFR1, PKD1L2,
LRRC57, MCF2L2, GEMIN6, CCDC122, HERC2P8, WTIP, HERC2P5, KIR3DX1, TMEM266, CNKSR3, TRIM73, GTF2IRD2B, ACBD7, OLA1P3, PGBD4, BCAS4, OR7D2, ZNF70, ZNF26, RILPL1, MRPS17P1, ZNF665, PDE4C, ACOT11, ZNF445,
PCDHA4, TMEM192, TSPAN10, PCDHB1, ZNF674, OPA3, ZNF383, SPIRE2, HNRNPA1P54, TCEANC2, METTL21A, ADGRD2, KIF6, ZNF785, IZUMO2, EFCAB12, SLC9A4, NUGGC, ZNF382, ADAMTSL3, FAM227A, SLC25A16, DAPK2, ATP1A4, CNR2,
RASGRP3, ZNF8, CATSPERG, GABPB2, ZNF431, SPINK9, AP1M1, TMEM212, DAND5, CLN3, NEK5, CYSLTR1, SH2D3A, CCDC125, ZNF320, ABCA9, ORC4, PDZD7, USHBP1, WDPCP, AGO3, PCDHGA6, PSPN, SLC25A45, SPATA6L,
RHBG, FAM228B, ZNF850, OPHN1, ZBTB25, TOGARAM2, XKR9, ZNF716, SLC27A5, P2RX5-TAX1BP3, XPNPEP3, MOGAT3, PDE11A, HELB, LRRC36, HINFP, SCLY, ASB3, U2AF2, PPP5D1P, GK5, HTN1, TMEM213, CFAP69, PXMP4,
TMEM105, C2CD3, KCTD19, SHISA9, RBM22P2, PLA2G4C, DMAC2L, ASPA, PCSK7, PEX26, E2F3P2, ZDHHC24, MTO1, PRR19, SLC26A8, ZKSCAN3, MPLKIP, SPACA6, SLC36A2, SCAND2P, STMND1, RPS6P20, TCAF2, CA5B, TERB1,
METTL2B, RDH13, POLR2J3, ODF2L, OLA1P2, SLC52A1, LRRC59, USP8, CCDC30, ABCC9, CCL16, GANAB, CFAP74, NDUFV3, DISP2, PTGES3L, GTF2IP7, MYLK3, ZNF396, RNFT2, KPNA5, FBXO48, NMTRS-TGA3-1, IGHD1-1, IGHD1-14,
IGHD1-20, IGHD1-26, IGHD1-7, IGHD1OR15-1A, IGHD1OR15-1B, IGHD2-21, IGHD4-11, IGHD4-17, IGHD4-23, IGHD4-4, IGHD4OR15-4A, IGHD4OR15-4B, IGHD5-12, IGHD5-18, IGHD5-24, IGHD5-5, IGHD5OR15-5A, IGHD5OR15-5B, IGHD6-13, IGHD6-19, IGHD6-25, IGHD6-6, IGHD7-27, IGHVIII-22-2, TRBD1,
TRDD1, TRDD2, TRDD3, TRIM60P10Y, ELOCP4, MANSC1, IGHD3OR15-3A, IGHD3OR15-3B, KRTAP5-14P, CCNB3P1, SPRYD4, TSPY21P, MGAT4C, ELOCP13, LRRC74B, LINC02210, ZNF829, LRTOMT, MTND3P3, YWHAEP2, ELOCP33, INO80C, F2RL3, AFMID, CLN5,
HYKK, IHO1, CYP27C1, ZNF587, GALR1, ZNF843, TSPY16P, NOS1, GNRHR2, SLC14A2, TTC7B, ALG14, DNAL1, EIF4G1, IGHD2OR15-2A, IGHD2OR15-2B, DACT3, ATXN7L3, OPRD1, ISY1-RAB43, AACS, CACNA1D, KCNG4, PCBD2, HDGF,
PLEKHD1, ZNF844, CABP4, ELOCP9, ZNF527, CYB5R5, ZNF726, PDCD6IPP2, NACC1, IDO2, ZSWIM1, FOXL2NB, NSRP1, CDY8P, ABHD1, ZNF500, WFDC1, AMD1P4, TRMT9B, ZNF562, TAF8, SLC24A4, TFAP4, CFAP92, BNIP3P28,
CEACAM22P, PAAF1, EFCAB11, LYPD5, MTND4P30, HEMK1, DLEU1, ORAI2, SZRD1, CFAP54, DCDC1, MTFMT, ZNF490, IFT22, MTND3P20, FAAP24, SLFN12L, MARCKSL1P2, ZNF90P3, PRPF19, RAD23B, LHFPL5, DHODH, OR7E94P, INTU

Transcription factor: GTF2IRD2 (GTF2I repeat domain containing 2)
